Relations of Homo sapiens MEI1 in curated interaction databases, through Pathway Commons

MEI1 interacts with APBB1 (IntAct) [PMID 24284412]; GPAT2 (BioGRID) [PMID 33961781]; NEDD8 (BioGRID) [PMID 16503656]; NUDT8 (BioGRID) [PMID 33961781]; PMPCA (BioGRID) [PMID 33961781]; PMPCB (BioGRID) [PMID 33961781]; RIGI (BioGRID) [PMID 32513696]; TK1 (BioGRID) [PMID 33961781]; TRABD (BioGRID) [PMID 33961781].